Organism: Bos taurus
Source: Gene Ontology annotations
Aspect: biological process
Evidence codes: ISS sequence or structural similarity

Genes annotated directly (1):
- YBX1 (Y-box binding protein 1): involved in, ISS

Further genes annotated to more specific terms (4):
- A0A3Q1N2B6
- TOMM20 (translocase of outer mitochondrial membrane 20)
- TOMM20L (translocase of outer mitochondrial membrane 20 like)
- XPOT

GO term: tRNA transport
The directed movement of tRNA, transfer ribonucleic acid, into, out of or within a cell, or between cells, by means of some agent such as a transporter or pore.
Identifier: GO:0051031
Parent terms: is a RNA transport
Child terms with annotated genes: tRNA export from nucleus (1); tRNA import into mitochondrion (3)
